Organism: Mus musculus (genes given as human orthologs)
Source: Harmonizome dataset JASPAR Predicted Mouse Transcription Factor Targets 2025
Set type: transcription factor
Association: target gene-transcription factor associations predicted using known transcription factor binding site motifs
Measurement: association by computational motif search

Genes (2500):
SPIN2B, SYCP3, PRAMEF7, VN1R5, PRL, OR5P2, IFNA7, OR4C15, OR8K3, ZNF34, ALYREF, OR4A16, OR5B3, TAS2R14, OR8G5, MRGPRX1, CLDN34, OR2AG2, CYP3A5, DEFA6, OR5H15, TAS2R10, CWC22, OR5AC2, SSX4B,
KLK1, SLC22A9, OR4B1, OR14C36, OR10AG1, KLRC1, OR8H3, CSTA, CCL21, PCDHB5, AADACL4, SPOP, MRPL32, SULT2A1, SLCO1A2, OR2H1, PSMA2, SERPINA3, SIRPB1, OR7E24, OR7G2, MNDA, OR2T5, PRSS2, RPL29,
LINC02610, GZMB, KRTAP4-3, CLEC2D, MSANTD5, SERPINB9, OR4C46, CES2, SSR2, OR14A2, OR10H2, OR5M3, KRTAP4-5, OR5K4, PRR23B, PCDHB4, CMC4, CYP4F12, SPINK9, H2AL3, OR52R1, OR8D2, PAM16, C1QTNF1, ENDOD1,
RAB4A-AS1, CPSF6, LY6S, VN1R4, PCDHA9, OR7G1, OR10A3, OR5AN1, ZNF233, OR5M11, OR4X2, HSD3B1, OR5K3, GLO1, OR5W2, ZNF429, AKR1B10, NLRP4, RGS18, OR4K15, POTEA, TRIM58, SPATA31F1, DEFB136, LY6G5C,
CLEC4C, OR5T2, PHF11, SUSD6, MAGEA10, OR5AL1, GP6, RINT1, GHR, BBS1, OR4S2, OR52N4, VXN, OR2W1, OR5D3, POLR3E, OR10W1, OR5L1, TUBA3C, TRIM5, MAGEC3, OR4F17, OR51F1, H4C15, CREBZF,
CHIA, CHCHD4, CES1, GGT5, PSMD14, MRPL16, OR8B3, MAPK14, CYP4B1, OR6C70, GBP6, ZPLD1, CRISP3, OR2AJ1, HAVCR1, OR2Y1, ZNF775, EIF1AY, KLRB1, OR9I1, PCDHA5, MPC1L, MAP2K5-DT, ABCC9, OR7A17,
OR4C11, SERPINB3, KRTAP13-3, TRIM10, OR9K2, CLEC9A, SLC48A1, OR6C3, PLSCR1, OR2A14, ZNF724, FAM117B, RBMY1D, OR8D1, LOC107987479, S100A9, OR5M9, GLIPR1L1, CYLC1, H2BC13, CCDC73, OR7D4, DDB2, OR6C1, DSCAM,
OR56B1, KRTAP10-11, TLR4, USP2, MRPL13, NLRP9, OR51B6, H2BC4, BCL11B, OR11H7, KCTD1, ABCA6, CFAP126, ZRANB2, SNCA, BACE1, RAB18, ZNF845, OR2A1, PCDHGB1, OR5P3, OR4C12, OR10D3, KHDC1L, OR10Q1,
SPAM1, RPL15, SLC38A1, TAS2R13, TAF9, ANKRD37, BANK1, IFI35, OR8K5, PSD3, FPR2, BAAT, APOBEC3H, OR2AK2, IL6ST-DT, ABCB1, TAS2R46, OR5T3, EVI5, UGT1A7, SLC26A8, SND1, OR5D18, FAM177A1, GOLT1A,
TSLP, ZC3HC1, SLC25A38, GAL3ST3, CTPS2, SLFN12L, TMEM128, TMPPE, GLB1, ZSCAN25, OR6B3, FAM9B, ADAM20, KCNH8, DDX18, EIF4A3, AGXT, OR5K2, OR2AP1, CLEC10A, OR1B1, MED12, OR4D10, DMRTA1, ACAD10,
MBOAT4, OR52A5, OR2L13, ZNF780A, OR2W3, SCRN2, RFXANK, GET1, PIGU, RASA4B, BRCC3, FAM131C, RHBDF2, BPNT1, PLPPR2, OR51V1, TMPRSS15, CABS1, OR2D2, ROS1, RNASE3, DCN, ANXA13, ELL2, OR4E1,
RDH16, SLC4A1AP, FAM151B, LGALS3, OR5B12, OGN, HCFC2, RAD21L1, CEP250, MMP1, KISS1, FMO4, MSRB2, CEP128, GCNT1, PPT1, SERPINB13, CAPZA1, AURKAIP1, TENM4, MCOLN1, MDH1B, NXT2, PTDSS2, TROAP,
OR11G2, ZNF121, RASGRF2, CCDC188, CAV3, POLR1B, CTAG1B, CMTR1, PRR11, WFDC11, HAPLN1, ACTL6B, CEP78, LGI2, GRK2, UBR3, DYNLRB1, TYMS, PAPPA, DPEP2NB, YIPF7, OR5A2, CUL5, OR51B4, RBM19,
SLC25A42, ACOD1, AOC1, KBTBD6, FBXW12, TFEC, RPL38, PALM2AKAP2, OR4A47, NUTF2, PCDHA2, OR56A3, H2AB2, OR11H4, GMNC, MRPS34, LARP7, UGT2A1, PTPRB, NIPSNAP3A, DNAJA1, HEMK2, PTRH2, ACOT1, PRKCSH,
KXD1, FKBP8, OR6C6, OR56B4, CYP4F2, ADGRG4, FUNDC2, EXOSC9, MTPAP, RNF103-CHMP3, TFAP2B, SERPINB6, UPRT, MINDY4B, CYCS, SERPINI2, OR10A4, RAD17, KBTBD7, TNFRSF11B, OR3A1, ARID5B, INPP4A, GRIPAP1, OR5C1,
LIPC, CAPZA2, OR56A4, OR1J4, TPD52L2, SLC9C2, KLB, ARHGAP6, PCDHGB7, MRPS35, OR12D3, OR4C16, CEACAM21, MKRN2, TECRL, SYNPO2, SF3A3, OR56B2, FABP2, ZBTB17, EPGN, SAMSN1, PCDHB9, TAGAP, SKIDA1,
XBP1, WDR62, MIGA1, OR2A4, PRR32, RARB, EML6, NUP160, OR8I2, CFAP107, DCUN1D1, ATP23, TCF7L2, YIF1B, DYNC1I2, ATP6V1H, RGS20, CNOT6, OR52E4, PCDHGA11, SEC23A, CSTPP1, ANKRD65, IGSF8, COPS3,
PGGHG, OR2V2, CHCHD2, TMEM116, PLAC8, DMTF1, PZP, LMAN1, TOP1, MMRN1, GINM1, SLC19A1, PI4K2B, DYNLT5, ENAM, RAP2B, CHORDC1, OPN5, ACTBL2, OR8G3, PLA1A, EML1, OXGR1, IRF2BP1, SETD1B,
RTL3, SLC1A7, SELENON, ENTPD4, CDC5L, OCEL1, RRS1, OR8B12, ATP6V1E1, DKK1, SLC29A1, METRN, SLC6A5, KCNMB3, KDELR2, VPS36, ELP3, TREM2, OR5D14, PRX, FYN, CCDC107, UBE2A, WSCD2, CKAP2,
CFHR1, RYK, SOSTDC1, VTN, DNAH8, ZNF605, CD36, RTRAF, CD300LF, TMPRSS11D, KRTAP3-3, DEFB132, ITPKB, CLDN16, OR4P4, DUX4, KIR2DL4, TRDN, WDR44, RHOT2, OR5AS1, MUSK, OR13A1, CNEP1R1, TMEM62,
SPATA4, OR2I1, ATOSA, FYB2, POLR1A, PGM5, FRMD7, MRPL4, SCAMP2, RHOG, TAS2R42, LAIR1, SERBP1, GHRH, AGMO, OR6C74, GRM5, CTSO, UFD1, POFUT3, CDC45, PRORP, HMGCS1, NOP58, BMP5,
F8, REG1B, APOBEC1, PXDN, BORCS8, TMEM236, CTSA, MUC20, AMBN, WNK3, DNA2, OMD, GPRC5D, DRC9, TDO2, NIPAL1, SPATA31H1, KRR1, RILPL2, GPN1, PECAM1, ODAD3, KLRG1, RIPK2, IQCF1,
DDX11, COL13A1, NKIRAS1, PKMYT1, TCEAL9, HOXC12, ARFGAP1, OASL, CDH19, OR8B8, CSTF2T, PCDHA8, DGKB, PHKG1, OR1S2, SERPINB1, RESF1, CD79A, OGFRL1, SAP30BP, RECQL5, IPMK, TP63, ALDH7A1, HEBP1,
FAM234B, OR13G1, BDP1, PDHX, OR4K1, TSACC, CCT3, CHAF1A, SPINK7, FBXO34, DUT, AGR2, ASDURF, SAMD9L, ANTXRL, GSTM1, KIF18A, METTL15, LIG4, ABHD13, HBQ1, FNBP4, MBNL1, OAS1, MRPL41,
EHF, RPLP1, GPR22, BICDL2, SEC24C, MUC19, MS4A5, MT3, COX6A1, NLRP6, RBM17, SCAND3, CATSPERH, OR8J3, ATM, TAS2R39, CTSE, SLC60A2, SLC30A3, OR4F29, PSMC6, RAD18, BPIFA1, THOC2, PELI2,
SCN4A, MAGEB18, PIAS1, VDR, ANXA10, KIF4B, ARPC2, TSHB, OR10H3, SERPINB11, PLXNA2, ORAI1, MAGEB16, TAF1A, ZNF558, MBD3L1, CTSS, RSRC2, RHAG, POLR1E, OR5M1, BEND5, SREK1IP1, RPL35, ADD3,
LTN1, ERMAP, BTBD10, THBS2, OR10X1, SULT1B1, CRNN, MRPS10, PCDHGA10, BRMS1L, NICN1, S100A3, LNP1, RAET1E, AGA, OR9G4, TEDDM1, ZNF892, ATP5MC2, ITGBL1, PDIA6, ERRFI1, FABP1, ING3, GFM2,
NSA2, OR8U3, RIOX2, PMAIP1, OR2J2, CELA3A, ACTL6A, SMPDL3A, OTOGL, TM4SF19, CYB5A, ZBTB24, CD300LG, TAL1, SPON1, OR2T7, TMEM167A, TAFA2, RLIG1, BUB1, BOD1L2, MMP25, MAPRE2, COX15, CUTC,
PPP1R15B, EPHB3, EXO1, PPAN-P2RY11, RHOBTB1, DRC8, DUSP21, ADH7, PNPLA2, PPBP, ALDH3B2, LZTR1, UBQLNL, BRINP3, RPLP2, PSMC3, LOC112694756, SHOC1, KTI12, ELAPOR2, PCBD2, FANCI, SP8, RAMP2, ARMC12,
OR5M8, CT45A10, LRR1, KLHL24, AKT2, VPS72, CA2, OR6C76, RP9, CCR1, LNX1, FRAT1, ZNF384, UBL5, CMTM6, KLHDC8B, SEMA6A, OR8D4, RPF1, POU2F3, SERPINB7, FYTTD1, TRIM6-TRIM34, TRIM38, ZNF426,
ARTN, GIMAP6, OTOR, FBXO43, PLPP6, B3GALT2, KPRP, CDC14A, ZFYVE27, MGAM2, MYO1E, FZR1, FMO3, TTC8, OR51I1, PP2D1, VAMP4, SF3B5, OR10G9, TRIM26, PYCR2, NEDD1, PCP4, LY6L, PCDHGB2,
PNISR, CPA2, SMIM18, KCTD4, LRRC19, RRAD, BRIX1, QRFPR, RAB30, RBMS2, PCDHGA12, FUCA1, ANKUB1, RABIF, DHFR, FSBP, ACSM3, FARSA, OR10A2, ELOC, PRIM2, GPR37, FBXL12, ERMARD, PCDHA11,
UFSP2, BCL2A1, CFAP96, POLR1F, DYNLT1, NUP133, SIRT7, BTN1A1, FAM120B, IRF9, FGF10, CLCA4, ARHGAP29, LPA, DRC11L, TGFBRAP1, ZNF519, MFAP5, PLAC1, CTRB1, CERS1, EXOSC4, SHISA3, SOX6, COLEC12,
PPM1B, C4A, SLC28A2, SNAPC2, DEFB113, DRC7, LIPF, TMEM68, LIN9, IQCF6, CKS1B, CREBRF, CES4A, SARS2, PHGDH, CTBS, LYRM2, IBSP, LRRTM4, DMAC2, STAP1, EIF4EBP3, PDSS1, CHCHD5, ACTR5,
TMIGD1, TBC1D21, ITGAD, OPRK1, COL4A5, NOX3, BCL6, HMGCLL1, HECA, FUT8, GPR149, EID2B, HDAC9, AOX1, CDK14, RGMA, PRPS1L1, PUS10, SEMG2, KLHDC9, OR13F1, CLRN3, GSDMA, FYB1, ZNF420,
RPTN, CASP12, TOP2A, PCDHGB4, PEX19, SNRPD2, TMEM126A, KPNA1, GSDME, PLPPR3, MBIP, OR4A15, CCDC66, CASTOR1, PCYT1B, PCBP2, RGS1, GLIPR1L2, TNKS2, LONP2, SLC25A26, MC2R, CST9L, GPR141, ATP5MK,
VEGFD, AP4E1, NMS, SUMF1, UBE2V2, RBM12B, ZDHHC7, LGMN, POLN, MARCKS, NDC1, KDM5D, PHEX, CACNB3, HAUS3, SRP19, KLRK1, AKT1S1, CYB5R1, PREX2, COPB2, GADD45GIP1, PMCH, RBM6, ST3GAL4,
SYP, PATL1, TRAF3IP2, HMGXB4, PKHD1, TOR1AIP2, GLOD4, CNBD2, SULT1C4, RASSF4, ZNF174, MRM3, KBTBD8, GSTK1, COLQ, DTHD1, XRN2, MMP12, CXCL3, POPDC3, SMIM40, CPVL, KIAA1549, ACCSL, SHISA5,
TAF5, OR13D1, ZNF623, MIPOL1, SOCS6, ADAD2, ANKRD54, A1CF, ACRBP, MED24, PABPC3, SLF1, TMPRSS11F, PHKA2, PRNP, PTCD3, OR6S1, PDZD2, JKAMP, ADAM7, MTCL3, BDH1, EIF4ENIF1, HARBI1, ATG13,
IMPA1, SYNDIG1, SLCO1B1, OR51Q1, GPX4, EMC2, AP2M1, STK24, ZCCHC13, MS4A8, AHDC1, EPC1, CCAR1, IL1RAPL1, PCDHGA6, DNAH12, FABP6, CHN1, OR10G3, COPS2, STX18, GCG, NBDY, LRCH2, UBE2Q2,
BCL2L15, TTR, E2F5, VPS25, CD101, OR4D2, DES, GREB1, RBFA, SPTBN2, KRT33A, ISCA1, FER, PSMD4, EPYC, FAR2, MINAR2, MRPL35, CIMAP3, SPTLC3, AP1B1, COG3, DPYSL5, LIPI, JCHAIN,
ZNF217, GSTP1, GSTM3, ADGRF3, RXFP1, RAB38, PHOX2B, NODAL, NSUN3, NEUROD6, PMPCB, RBBP9, MAPK10, BBOX1, GJE1, TPRG1, GCC2, OR51T1, POLR3C, RNF115, RRAGC, MICU2, UXT, DEFB110, SNX16,
COQ2, SLC25A31, POT1, RPGRIP1, GRIN3B, PKIB, LGR4, GPR87, GPM6A, IL5, ASCL3, SLC25A19, CRYGB, COX5A, TBC1D1, TFEB, ZIC4, LAMA4, EIF2AK3, MRAP, GNAT3, OSR1, PDPR, CENPA, DDX3Y,
PLPP3, GLIPR2, CDC6, SCN2A, IFT80, OR52H1, TMEM94, TYR, MZB1, ZNF274, SFMBT1, ALDOB, EDN1, OR4L1, CCNB1IP1, PARP2, DPEP2, OR5F1, LENG8, KNTC1, HMGCR, OR6N1, M1AP, PLEKHM3, ZFP2,
IRAK1BP1, PPARGC1A, SUPT3H, IQUB, R3HDM2, BCO2, SCN7A, MYH8, SRSF12, PCDHA1, ARID4A, NHLH2, RFC2, XDH, OR52E2, FGFR1, ZNF483, CCDC61, MYH10, OR10Z1, DEFB107A, AQP4, MTBP, XK, MPHOSPH8,
ZBBX, LUM, IPCEF1, DNASE2B, STX16, CD209, POLA2, FDCSP, LYVE1, POLDIP3, CCDC57, SGCZ, CNTN6, OR52B2, SLC12A9, CBLN2, KIF14, HMMR, CPSF3, GIMAP1, LPAR2, CCNH, NLRP12, PACS2, MOGAT2,
ITM2A, PPP1R2B, BRIP1, PCDHGA3, PQBP1, PCDHB2, GAST, BBLN, SURF2, AK4, PER1, ST8SIA3, TM4SF4, ABCC2, ARHGEF6, OR2A25, TRAM1L1, ZSCAN5B, BLOC1S4, ZNF770, CCL8, B4GALT4, PLN, FOXN3, C5,
OLA1, GPER1, RHBDD2, KCNE1, NUPR1, ZKSCAN7, UQCRH, GDNF, OR14J1, DEPDC1, TRIM44, OR6X1, ANKRD40, TRIM43B, CXCL10, ANAPC7, CFAP20DC, TMT1A, ZNF383, MICU3, PIK3CG, C1R, HEPH, MTERF1, MLKL,
DNAAF3, SMAD5, RPRML, OR5I1, NEXN, BUB3, GRXCR2, SKA2, CCL23, ECI1, CSN1S1, PIP5K1C, SELE, H1-1, KCTD18, PLAU, OR4N5, PRR14L, DNAJB2, SRGAP1, RSPH4A, DNPH1, UBA5, ACAD11, PGAM4,
HSBP1L1, ACTRT1, ERP27, AMPD1, PRDX5, LRRC58, GCLM, DPP10, SRARP, DNAJC17, ABCD4, ZFYVE19, KLHL31, SUCNR1, KLHL6, MPZ, CTLA4, SLC14A2, IL33, ST13, CENPC, LMNB1, PLA2G1B, HEXA, TMEM35B,
TCERG1, ZC3H7B, RUSF1, HDHD5, BPIFA3, ESR1, SPCS3, MCEMP1, MYO5C, NUDT19, NRAS, GBP4, MS4A6A, CXCR5, CLRN1, ZNF541, OR9Q2, SLTM, AGBL2, RPL35A, PMEL, DNASE2, GPR21, TMEM39A, HPGD,
ARSJ, DBR1, PASD1, OR2F2, SOD1, GJA10, HSD17B3, UBE2U, TEAD2, CLEC4M, TMED2, SERINC2, MTHFD2, TMEM52, DDX39A, XIAP, TTF1, UPF3A, GDAP1L1, MICA, SCIN, TTPAL, INTS3, CDK18, MTAP,
UBE2C, MSN, GTF2IRD2B, TIMM22, PIGS, TBX22, SEMA3G, THOC5, RPL27, FKBP5, YIPF4, SUCLG1, DYNLT2B, SMTN, DNAJC28, AKAP11, MBLAC1, TBC1D7, MANBAL, RAPGEF5, C1S, SMIM31, SPINK14, TIMM10, HAO2,
RGSL1, SH3BGRL2, GKN1, ZNF23, SWSAP1, PRSS21, KCNA7, KERA, MPZL3, TSPYL4, TDRD12, TBCB, MICU1, SECISBP2, SYNGR1, MMP27, TNFRSF4, PCDHB16, C3AR1, SMIM26, SLX9, DNAAF6, SAXO5, MTMR2, PSMB2,
PROSER3, NAP1L5, PCBD1, DGAT2L6, ATG4C, NDST3, TRPC7, MMP3, N4BP2L1, RASGRP4, FAM222B, ACBD5, RTN2, PPIL4, PYDC1, LRP11, RIDA, POGLUT2, NDEL1, SIPA1L2, LY9, CDCA8, EGR1, HEATR5A, BRDT,
CCDC3, NUF2, NEUROD2, ITIH4, GAP43, SYCE2, RPS19BP1, NME7, CCDC68, SELPLG, AKAP5, UNG, ITK, MTMR3, SAT2, MMD2, PROX1, NDUFB11, TBC1D31, NUP210L, L3MBTL4, ANO3, DEFB116, ZNF608, PTGER2,
NLRP14, ASB12, XCL1, NVL, IDH3A, RAB3GAP1, KRTAP5-2, CAMK4, ABITRAM, EBPL, TRAPPC13, PCDHB12, SHLD3, ANXA4, PCDHB3, ZFP30, OR5AR1, TDRD9, TEX13D, MROH9, STRC, NFKBIE, NISCH, SLC9C1, HRNR,
YY1AP1, MDM4, SYT12, CFAP73, EIF3E, PLET1, OR6N2, ZNF282, CLDND2, STARD5, NFAT5, PPP6R2, OR4K2, E2F6, ZPBP2, USP25, FOXK1, CPLANE2, HNRNPC, GPR34, LYST, RGS21, MYBPC1, DMAP1, CDK5RAP1,
MGAT4C, KIAA1210, DNAJC18, MANSC1, PRRX1, DPPA3, PPARG, EQTN, LY86, MRPL1, DYTN, CUL9, EFCAB10, SPAG5, SCOC, PSKH1, RRP1B, ZBTB20, RSBN1L, KCTD11, MIB1, CSNK2A2IP, GPC5, IFNGR1, DUSP28,
P2RY12, TSC22D4, MYH13, UTS2B, SH3BGRL, CALN1, TLR1, CRYZ, CHRM2, BIRC2, FABP3, CHD9, PLCXD2, SRSF4, MDC1, ERCC5, TRIM28, LIPG, DHX16, CLRN2, TSGA13, NRM, POC5, DLEC1, ARAP2,
STK4, DOCK3, SCG2, DTD2, RPAP1, SNX9, SIRAL2, ANXA11, GIMAP5, ACTRT3, NRIP2, RAMAC, NNT, PCDHGA5, MGP, NAF1, TPST1, ANKRD22, LCE5A, TLDC2, FAIM, NMNAT2, ZC4H2, DYNLT2, MED23,
SIMC1, SLC22A14, ATP13A5, MAN1A1, P2RY1, STEAP4, QPCTL, ILF2, RAD9B, VPS29, DHDDS, DNAH14, CORIN, TEX28, CNRIP1, RORA, COPG1, AADACL3, EBAG9, INSIG2, ASPSCR1, ENY2, CROT, MICAL1, TNFSF4,
DCP1A, NUP107, OPN1MW3, SIL1, COX17, MUL1, LELP1, ZNF648, CDC37, RNASEH2A, NOSIP, TRERF1, PRDX2, ANKRD46, COA4, ATG14, OR52K2, THSD8, EMX2, CETN3, ERBB4, GINS3, RBM41, CBX1, WDR43,
UGT3A2, ANKRD44, ZZZ3, KDM1B, CYP2C18, MTERF2, EPS8, PPY, MLH3, PRUNE1, AS3MT, RACGAP1, VPS41, PHF23, RPUSD2, BRF2, SPEF2, PBK, MORC2, DOLPP1, CCDC91, FLG2, TMEM213, HNF1A, OTUD7B,
SLC35A2, TNRC6B, PLAC8L1, ADH1B, NR1I3, VSIG1, YPEL1, BRCA2, TAAR9, CLUH, FCER1A, CFAP58, TMCO2, RPL10L, H3-4, FCHSD2, TWSG1, SNRNP35, SLC6A9, PRR15, BUD13, WRN, ACTL9, SAMD15, NEK3,
DCP2, MROH7, CCDC22, SLC29A4, PDCD11, FAM81B, GUCY2C, HBS1L, OR2B6, TMPRSS11E, OSTN, COQ3, NAPG, HORMAD2, MAGEB5, PIK3C3, ACOT13, RAB5A, PLP2, ADAMTS20, SMARCA4, STRIT1, MMP7, CES3, GCFC2,
TESPA1, OR51L1, CSRP1, CLTA, CDKL4, SATB2, PLPP5, PLSCR4, PCNX1, SLC22A6, IQCJ, PNO1, CLPP, HSPB1, CCDC28A, SYTL2, GALM, LIPT2, ARHGAP9, OR10C1, SERAC1, CLASP1, RNF113A, KLK14, DEFB125,
PLIN1, BRK1, SDF2L1, SRY, CDH10, DNAJC10, CXCR1, DMD, ELMOD2, CCBE1, EID1, FAM13C, TRIM2, AUH, SULF1, CCDC172, SFT2D3, MRPS2, HDGF, ZNF146, EVX1, SCLY, CDC25C, VWC2L, GALNT2,
SERF1A, SPINK4, LIPH, SCAND1, WEE2, HAPLN2, ZNF22, ATCAY, COMMD2, MDFIC2, MARS2, PNPLA8, SYCE1, TXNL4A, TCAIM, MED10, TCIM, CLEC5A, S100Z, CERS6, ALPK3, TCHHL1, GLRB, KIAA1958, DPH6,
DSCAML1, OTUD6A, FLRT2, TRMU, AKAP9, MCMDC2, NR5A2, CHCHD6, SAMD8, DAND5, TRPM8, PLXNA3, OR51G2, EIF4A2, ZAN, HJURP, MARS1, CFH, PRR5L, PCDHA4, LIM2, RPEL1, GFAP, SLC15A5, COLEC10,
UBXN8, ABHD14B, GBP2, TRAK2, HM13, PPEF1, TMX1, STRADB, FARSB, MTX3, KLHL32, DRD3, POU6F2, TCEA3, SLC9B2, ZBTB5, MOSPD2, KCTD20, ATG4B, AKAP13, TARS1, HDAC7, UGT2A3, CKAP5, KIAA0825,
GPR142, OMG, PRR18, CCNYL1, OR11L1, ZKSCAN5, DHRS7, DUS3L, AMBP, QTRT2, IL22RA2, HPS6, KIAA1191, ZNF281, GJB1, MBNL2, GPR83, LHFPL3, MAGIX, HELQ, SZT2, MED8, H2AP, MEI4, ISOC2,
ACSM4, SH2D1A, HPS5, METTL2B, ZSWIM8, ITGB1BP1, CENPV, CTXND1, RFC4, HOXB8, CSTF3, FAM13A, FKTN, DSG1, PSAT1, OR4D6, MRS2, OTOL1, GPA33, PEX13, ARFIP1, VAPB, CORO1A, PPP1R1C, PARP9,
CYP4V2, OR10AD1, CNOT11, SGMS2, GOLGA3, SC5D, B3GNT6, TUT1, BTBD16, CYP20A1, PCDHB13, SCN8A, CALB1, NR2C2, THNSL2, SLC28A3, PCDHGA4, SDC1, SAXO6, IZUMO3, TMEM69, GLRA2, ARFGEF3, SLC16A3, MSR1,
UGGT1, TFRC, TBC1D8B, TYRP1, RNF168, PDLIM3, APOL3, CLDN17, PSMB7, SLC22A16, FIGLA, ADGRF5, MBNL3, TMEM115, MGAT5, SPAG6, CIPC, BMP10, JARID2, CCDC77, HOXB3, NUDT17, ARHGAP12, SOX4, SIAH3,
PVR, CDH12, UBE3A, SYDE1, GZMK, SEMA3A, ZNF398, ZCCHC12, SASS6, SEC16B, FGF5, SCAPER, USP45, RNF13, EME1, TPO, CTSG, SARNP, JHY, ATP10B, PEF1, ZNF148, TCP11L1, SRPK2, H2AC4,
PPM1J, OGDHL, NADK2, CDH15, DAPK3, EPSTI1, MINK1, TTPA, TMEM26, DTYMK, ABCA8, TIE1, INTS14, CLEC1B, CCAR2, ERLIN2, LRRTM3, CTR9, TTC29, MRPL30, COX7B2, GTPBP2, SRFBP1, SDC4, KIF2C,
HECTD3, ACTR3B, TPGS1, SLC9B1, SDHD, EIF3L, HAP1, SLC7A2, RIPOR2, OOSP1, OR6C75, TIMCC, TWF1, ICA1L, SPTSSB, SACM1L, CCDC97, DCX, GDPD4, RDH14, SNAP25, KLRD1, SLU7, E2F4, MMP19,
NPHP1, NOX1, EPB42, RHCE, UBP1, ZNF786, C6orf89, PPID, TSC2, SPINK2, LZTS1, NTHL1, DALRD3, IRF5, GTSF1, CDR2, TM4SF20, IFT27, VMP1, SCRG1, IL18, PTPRC, MEIKIN, KLKB1, ECI2,
TMOD1, PLPPR5, LGALSL, RDX, FGFBP1, SUDS3, UPK1B, YARS2, CALML5, STK26, VKORC1, TRHR, OR52N2, OR5B2, FRMPD2, TMEM8B, KYNU, ZNF510, POLGARF, APBA3, MRPL54, KLK6, FBXO9, CILK1, SLC27A2,
ODAPH, RABL3, SLC39A10, GTF2E1, DYNC2I2, OR1M1, STX19, OR2T1, BLZF1, GABRA6, CCDC174, TNFSF15, ATP11C, SLC22A8, LIPM, OR5BS1, LPCAT3, CEBPZ, CWF19L1, VPS37C, DSG4, TLR6, ODAD2, ASNS, PON3,
CRTAM, GTF2H4, VAC14, OR1Q1, CCDC93, TMEM260, CAP1, CD48, PPP1R42, LRRC18, LANCL2, EPHA10, CLU, RNASET2, RAB39A, RBM28, ARSG, RPE65, SLC16A6, TMPRSS11A, ABL2, SLC30A4, FMO1, PSMD13, ZNF475,
IL21, PTDSS1, ACAA1, NUDCD2, MTERF3, RNF11, GRPR, TMEM230, TIMM17B, CYP2J2, CIAO2B, MAP7, RASEF, IVD, SLC9A7, NFYC, PCDHGA8, SPATS2L, ECD, GNB5, NLRP5, NSFL1C, EIF5, GSX1, PIGM,
FAM3B, GABARAPL1, ASH2L, FAM149B1, LYG2, KCTD6, BCL2L14, RNF7, HTATSF1, PIGC, HLA-DMB, SH2D4B, RPL36A, ANKRD13A, ADCY5, CAV1, CBFA2T2, GPX1, NECTIN3, EPHA3, ERICH5, TMEM71, CLEC4D, FGD4, ZNF260,
ZNF322, FANCL, PTPRK, PTGDR2, CLDN8, CATSPERB, CMKLR2, DPPA2, SVOPL, SPTBN4, BLVRB, C1QTNF9B, USP28, KRT32, FSHR, KCNJ1, TNFRSF10D, FAM32A, TBX6, SCPPPQ1, NDRG2, IFNAR2, METRNL, SPMIP6, CATSPERT,
ST7L, ARL9, BOLA3, STK31, CXXC1, GSPT2, WDR38, ZW10, IDI2, BSX, DENR, TMEM248, RBBP8, MRNIP, GP9, ZNF317, LARP4B, ISG15, CPAMD8, ABHD10, RRM1, LRRC41, GPLD1, BTBD6, EPCIP,
CREB3L2, CRIPTO3, CPEB4, ABCB5, EYA1, ATF4, UNC80, KRT39, TAAR8, ZBTB7C, NANOG, ADAM29, OR2K2, OR52N5, BRD8, APOB, MRPL40, KIF20A, OLIG3, RWDD3, CPNE2, EEF2, SSBP1, C1QTNF7, XRN1,
CSTL1, COG1, AHSG, MINDY4, GDAP1, KCNAB3, SPINK13, TBC1D14, B4GALT7, IFT56, DNTT, VWA3B, ERICH1, BFAR, GNA12, TMEM184C, STEAP3, USP50, TKTL2, ASF1A, SIM1, CCER1, WDR11, RERGL, PSMA8,
SCML2, TNRC18, SAR1B, SEC24A, MRGPRD, GDI1, LSM8, CCNDBP1, WDR47, MRPL44, WDR73, WDFY1, UQCR11, TTC33, CBR1, FBXL4, GNPNAT1, ZNF436, FGGY, PABPC5, ABCB11, ANAPC15, IMPG2, OR51M1, MAPK1IP1L,
SLCO2A1, DHRS7C, SKP1, SLCO1C1, MAGOHB, NDUFB2, RBM4, CIITA, MEF2B, FER1L5, KLF17, PTPRR, ASB5, RUBCN, PWWP3B, APEX1, OSGEP, MTNR1A, AADACL2, C4BPA, MSH5, INKA2, ARK2C, CDH13, NPR2,
OR6C65, EXD2, TMEM156, PWP1, ENTPD7, CASP8AP2, COPS4, TMED9, OR10G6, SEPSECS, OR4Q3, ST3GAL5, MIPEP, KRTAP29-1, CALCOCO2, MRPS14, ADM2, ZNF239, PCDHB15, STXBP5, FOXC2, KRTAP26-1, LHX8, DNAJB13, NSMCE2,
WASHC5, NPAT, CLXN, ZFP37, LIPT1, PEMT, NR2C2AP, TMEM120B, CNGA1, ARAF, ZNF750, HERC6, KRT2, HEMGN, CHAD, CABIN1, ENSA, AMBRA1, CLSTN1, GPSM2, LAMA2, OLFML1, ECH1, HDAC3, ARHGAP28,
MPZL1, ISX, PYGB, PRDX1, TREML1, XPNPEP3, OR6A2, GIMAP7, COLEC11, RELL2, VBP1, UBXN4, EID2, PGLYRP2, RDH8, COMMD1, CZIB, HJV, DHRS2, DDO, DDI1, OR10J5, DAPL1, AKNAD1, PIK3IP1,
MON2, CRISP1, COL5A2, OR2L8, AK1, USH2A, CCL7, PSMB8, CGRRF1, ZNHIT3, CR1, JADE1, PRPH2, PDZRN4, ANKS4B, CLEC18C, PCDHGA1, RND3, NPPA, IKZF2, TAS2R4, MYH15, PXMP2, GIMD1, IDUA,
MTMR10, GSDMC, POC1B, DEFB105B, NAGLU, SSBP2, ITGAL, SLC17A6, TTC22, INSL5, PGR, MC3R, RNF122, CCDC25, POU1F1, GPR18, ZP3, ARL14EP, TANK, MTRR, PPP1R37, TSSK1B, HSPE1, GPATCH3, TMEM70,
WDR5B, RNPC3, ARHGEF16, GIMAP4, SFXN1, EML4, NSMF, VPREB1, AIFM3, NME6, ABHD16A, HEATR3, SLC5A8, ABCC4, GGCX, EIF2D, RAB44, TOP3B, TPTE, PRR14, GTF2E2, PNPLA3, FASTKD3, ZNF606, RPL28,
UBXN2B, COQ8B, IRAG2, AARS1, UTP25, RUBCNL, GBA1, LIAT1, MAGT1, SPATA7, MS4A12, NAALAD2, NICOL1, CABP5, FAM117A, PDIA4, SEL1L, TXK, TMCO5A, ARHGEF33, FRMD4A, PDCD2, SSU72, SLIT3, MELK,
PMFBP1, RALYL, HNF4G, CHD1, GNL2, CNNM3, POLK, AADAC, SPINK8, SDAD1, IMMT, EXOC3, NCSTN, CAPN13, COPA, TEX50, DCTN4, DNAJC24, SLCO6A1, ANKRD45, PLIN2, SRSF6, CPNE4, OR1N1, CST3,
VSIG8, TMEM217B, CIROZ, USP9Y, DROSHA, AGL, ETFBKMT, SKA1, IL25, BHMT, APOC4, POLR3F, RPL3, OR2V1, PMS1, SELENBP1, MED9, ORMDL1, ACAD9, METTL14, DEFB121, GUCY2F, NCBP1, KRT24, GPR156,
DZANK1, FOSL2, CLEC3A, DIS3L2, SLC35A1, CNOT10, OR52E6, KRABD1, CRYBB1, SPAG7, RAB6A, SMU1, PFN4, EFCAB7, CTNND1, ANKRD34B, WASF2, CDY2A, HSPB6, FAM228B, ST8SIA4, ARHGEF12, IL2RA, ELOF1, HNRNPH2

Gene list: Hoxd13
homeobox D13. This gene belongs to the homeobox family of genes. The homeobox genes encode a highly conserved family of transcription factors that play an important role in morphogenesis in all multicellular organisms. Mammals possess four similar homeobox gene clusters, HOXA, HOXB, HOXC and HOXD, located on different chromosomes, consisting of 9 to 11 genes arranged in tandem. This gene is one of several homeobox HOXD genes located in a cluster on chromosome 2. Deletions that remove the entire HOXD gene cluster or the 5' end of this cluster have been associated with severe limb and genital abnormalities. Mutations in this particular gene cause synpolydactyly. [provided by RefSeq, Jul 2008] (NCBI Entrez Gene Database, 3239)
Link: https://ncbi.nlm.nih.gov/gene/15433
